Organism: Mus musculus (genes given as human orthologs)
Source: Harmonizome dataset BioGPS Mouse Cell Type and Tissue Gene Expression Profiles
Set type: cell type or tissue
Association: gene-cell type or tissue associations by differential expression of gene across cell types and tissues
Measurement: gene expression by microarray

High expression (858):
TIE1 GPRC5A CLDN5 TNS2 RIPPLY3 NCKAP5 SLC34A2 HMCN1 GALNT18 LAMP3 LRP4 HECW2 TEK FAM162B STARD9 ICAM2 FMO2 PTPRM AKAP5 PALM2AKAP2 NTN4 NPW CLTC ENG NPR3
HIGD1B AGER MMRN2 PRDX6 SCNN1A SCUBE2 PTPRB NOSTRIN ADGRF5 ADAMTS8 CASKIN2 SOD3 HSPA12B MAMDC2 GRK5 MINAR1 HEG1 LIMCH1 PXDC1 CYP1A1 FIBIN NDNF BMPR2 COL13A1 LAMA3
SOCS2 CHI3L1 ACKR2 KANK3 TLR5 TCF21 NHERF2 TBX5 SEMA3F THBD C1QTNF7 CALCRL DLC1 CLIC5 SMAD6 C7 KDR ITGA8 DRAM1 SCNN1G EGFL7 ARHGEF15 EPAS1 ADAMTSL2 SFTPC
SFTPB SFTPD ADCY4 ROBO4 ZDHHC3 ACKR5 CDH5 ACVRL1 ARHGAP31 LYVE1 ITGA9 SOX13 ITGAX SOX18 C17orf58 EHD2 LPCAT1 LEPR ATP8A1 PDZD2 C1orf116 ADRB2 TMEM100 LMO7 ISM1
LATS2 ADGRL4 CLDN18 COL4A3 SOX7 MYO1B BMP5 EIF1AY ELOVL1 GLP1R GJA4 RASIP1 SEMA3C HOXA5 COX4I2 FAM110D CD93 INMT ITPRIPL2 RTKN2 FGD5 FOXF1 NOTCH4 PLXDC2 C1orf54
ZBTB16 RAMP2 MAU2 JCAD IL18R1 EMP2 MBIP ENTPD1 HILPDA AFAP1L1 THSD1 CYTH3 DENND3 NOD1 SNX25 COL4A4 ADRB1 SEMA3E RAPGEF5 NDST1 RNF144A MFAP4 SLC43A3 SPTLC2 HOPX
SLC39A8 DENND2B ESPNL TJP1 CTDSPL PALS1 PECAM1 VEGFA TMT1A CDC42BPG MPRIP PLVAP MTUS1 LIMS2 SCN7A CAVIN2 EHD4 TNS1 CDC42EP4 PTGIS ATXN7 PCOLCE2 WFDC2 NR2F6 NHLRC2
CTNND1 TNS3 MACF1 ASTN2 PRELP BCAM RUSC2 CDC42EP1 ADAMTS10 CAV2 RIPOR1 ARHGEF26 GCLC ARHGEF12 SERPINB9 MYH14 SGMS1 KITLG PDGFRA SMAD7 PI4K2B JUN CEP68 RASSF3 SELENBP1
NBEAL1 CARD10 SPRY1 ERG PER1 SHROOM3 ARL15 SEMA6A CLIC3 ESAM CLIC4 PODXL VWF ICAM1 NOS3 ARAP3 HEY1 HMBOX1 TBX2 EPHB4 RBPJL ACER2 ITIH4 NPNT SCNN1B
GREM2 COL4A5 COL23A1 HBEGF MEOX2 CDK5RAP2 FEV SCGB1A1 LRRK1 FLT1 NEBL CYP4B1 CIART EGFL6 C1QTNF2 F7 FOXA2 SCGB3A2 PRDM6 MYZAP RIT1 APLNR SLC16A9 PDE3A TNFSF10
SLCO2A1 SCGB3A1 CCRL2 NOX4 SLC6A14 ACOXL NR1D1 FOXF2 FAS ADAMTS15 MCAM MATN4 ITGA1 MAFK CST8 IRX5 ITGA3 ADAMTSL4 XIAP ZNF579 LDB2 NKX3-1 MICAL2 EIF5B MERTK
INO80D TP53BP2 ADGRE5 BTBD7 PLXNB1 CHRNB1 ARID5B PTGFRN SYDE1 SPOP DUSP1 RIN2 PLXNA1 ZNF641 LPIN2 HP MXRA8 KCNA10 PHLDB2 RECK ANO7 F11R PCDH1 FCHO2 DLL1
SPTBN1 HHIP KCTD10 KIF13A TBCEL FAM171A1 WWC1 KLC1 PLTP FGFR3 NT5E ANKS1A MAGI3 PLEKHA1 CRIM1 LYZ AGRN LRRK2 LHFPL6 ABCA3 ASCC2 RASSF9 DOCK9 DNAI2 NRP1
ATP7B AQP1 MMP15 FERMT2 OTUD7B GGCX RHOA PTPRG OR7G1 UBR1 STARD8 MOB3C FBXW2 CRTC3 ADAMTS9 PDGFRB OR52D1 C16orf89 CIMAP1B PRX RASL12 ALDH1A1 CFAP299 CTNNA1 DPAGT1
MEOX1 RAVER2 TBX4 ASB9 OSMR KCNJ15 MAB21L4 RASGRP3 TSPAN18 RIN3 OCLN SCARF1 RMDN2 HS2ST1 CPM NAPSA MYBPHL ENTREP1 BMP4 SEC14L3 KANK4 ENO4 CYP2B6 ETV5 KCNE2
ATP6V0D2 MUC1 LAMC2 CYS1 TBC1D30 SOX17 FMO1 FABP1 GPR146 ZXDA TNFSF13B CFAP251 ENPEP KLHL5 LTBP4 NPHP4 PPP1R14C TACC1 ZCCHC14 SPON1 NFIB NOX1 XDH RAP2A NPC2
TIMP3 TNFSF13 GRK3 MOB3B DAB2IP GARRE1 DAG1 PKD1 HYAL2 SPECC1L DDX6 NEDD9 HOXB5 RNASE4 HOOK3 SORBS3 MCEMP1 RELA GSAP CAV1 FADS3 GBP4 ABCB1 PRICKLE1 FLRT3
MBD1 CSGALNACT2 NECTIN3 MYO1C CAPN2 HSD11B1 PDGFB RINT1 CTTNBP2NL TMTC2 NOL7 TBX3 ATXN3 RO60 PDLIM2 TMOD3 OLFML3 ADAM28 MGP ALAS1 SYNRG TLE1 TMEM50B TRPM6 MEGF6
PDCD6IP PLSCR4 COLEC12 FGF1 SIGLEC8 PSMD3 B4GALT4 SLFN5 GUCY1A1 C6 ARHGAP6 SH3GLB1 TASOR ACAP2 IL6ST GIT2 HDAC7 CCNY PPP1R2 CCNQ PTPN12 APLF TSPAN2 CD200 EFNB2
COL4A2 CPED1 DAPK2 MRC2 UNC45B FOXJ1 MS4A8 SLC38A5 SLC44A3 CCN5 TINAG THBS3 GZMA STK33 BMP6 MID2 UPK3B MAK GABRP LGI3 NES DPEP1 GNGT2 DUSP7 PITPNM3
LRRN4 LTBP2 CFAP161 FPR1 FPR2 CHIA FGFR4 PIEZO2 PPP1R14A VSIG2 FLT4 PLXNA2 FMO3 ERICH2 IFNA2 CXCL16 DNAH6 CDHR3 TGM2 SEC63 APLN GNG11 PLPP1 CCDC121 FOXP1
SKI SAV1 TBC1D2B TNFAIP1 ANGPT1 SYNE2 NR1D2 SH3BGRL SP2 CD36 CERS2 YIPF6 ARRDC3 ROCK1 CRIP2 PARD3B DIPK2A ABLIM3 CYP2F1 SNX21 PROS1 RNF215 ADAMTS1 ARL5B WASF2
NOTO BTG3 SIK1 SLC30A1 RRAS PCNX1 ZBTB14 WWC2 ANKRD33B RAB11FIP1 HEBP2 PER2 KRT7 RASL11A SMAD5 TTC17 EVA1B MAL2 PKD2 TSPAN9 DACH1 NEUROG1 RGCC BGN SMARCA2
PARP4 OLR1 ANXA3 KLF2 RASGEF1B FRMD4A POFUT4 ATP11A NPR2 H2AJ ERAP1 KLF7 CD151 TNFRSF9 KLF11 STAT3 KIT KCNK15 SWT1 SNX13 CTNNB1 EFNA1 TRIB2 KRT80 TBKBP1
MSN PDE4B ALS2CL WDPCP ZC3H12C SCARB2 IGFBP6 PRKCH IER3 AHR CNTN2 GSN STIMATE PON3 SCARF2 GSTA3 STAB1 GSTT1 MYO10 CD47 OGN INPP5A EPN2 CFAP65 ANKRD13A
FGFR2 H6PD CCN2 CHKA NSUN4 IFT54 TMEM184B CLEC7A LIPG RAC1 SORT1 SLC4A5 KIF26A STARD13 MAP3K6 CILK1 SLC10A6 AOX1 ATP2B1 SPRY4 N4BP3 S100G TAL1 PPBP MYL7
RGS12 PRRT4 CCN1 SEC14L4 SPEF1 NR3C1 PARD6B MYO5C BMPER CCKAR TNNT2 PDE9A POGLUT3 VEGFD ZBTB39 B3GNT3 TINAGL1 ARID4B OTUD1 S1PR1 COQ8B MAT1A STING1 TXLNG MYO1D
VSTM4 LRAT ELN SHC4 RAPH1 ZBTB46 CAPS2 ANKRD40 BNIP3L KANK2 SLC6A2 NOTCH1 SLC22A23 TEAD1 PLEKHD1 MDFIC GADD45B DGKH MAPK3 IDS CARMIL1 ARHGEF7 WWP1 CXCL14 ATP13A3
HIP1 PMP22 CRISPLD2 WWTR1 ZNF608 TPPP3 LEPROT PTPRF CES3 INPP5B IL6R PLSCR3 SAMD4A RHOJ GUCY1B1 ELOVL5 SHH DUSP6 ADGRG6 GABRE MAP3K5 HEYL TLE2 PXN EDN1
KLHL24 TRAF2 PDPN ZDHHC18 LAMA4 PFKFB3 ITIH2 CGA KLF9 SFPQ PITPNC1 DRC2 DOK4 IRF2BP2 GBP7 EFEMP1 SPHK1 OR1L6 RBM4 TSC22D3 ARHGEF10 ARHGEF28 DDR2 IGSF9B TEKT2
METTL24 LIMD1 CEBPD MOCS1 NXPE4 HOGA1 CGNL1 ST8SIA2 MAP4K3 FAM216B RASSF8 PLEKHA3 MIER1 CLEC3B ROCK2 ZNF704 FHL1 PODN OSBPL6 TMOD1 GASK1B ST3GAL2 NEK5 CFAP91 CD14
SNTN TNFSF12 SCGB1C1 VWA3A MMP3 CLEC6A BPIFA1 GATA2 PON1 C8orf58 SLC39A4 TNN OR4D5 TNXB SPAG6 CFAP53 TMEM212 TEX11 MUC5B CDKN2B ESM1 ANKRD1 SPACA9 RBBP4 LBP
RHBDF2 ARRDC1 CA4 HAS3 DNAI4 ANKRD44 GATAD2A LPAR3 RAPGEF6 VCL CXADR ITPKB PHACTR4 GLIS2 F2R CTSC SBDS LRRC8A NBL1 GEM RAB12 SRC EPHA2 ENKUR ABI3BP
RBMS3 GPIHBP1 MFAP1 FAM117B C1S DCXR BIK IL33 PLAC9 IRX3 COL4A1 C4B FNBP1L TWSG1 ESR2 PDLIM1 CSF2RA EDNRB ETS2 SNRK PLS3 HIPK3 STAG2 HLX EDN3
ACER3 ZBTB40 VAMP8 PCYT1A ALDH3B1 MAP3K20 DYSF WDR81

Low expression (723):
MEFV, GPR88, NOP16, TBX15, OR2F2, LEAP2, HARBI1, RASD1, RANBP17, XRCC3, MRPS27, ADAM29, UCK2, SFRP4, CPNE2, PDE4C, UQCRC2, DCAF4, ERCC8, GLMN, BRS3, ZNF385A, RRP7A, TEX44, NECAB1,
COG2, FKBPL, TIMM23, VPS37D, RNF126, PUSL1, SCYL2, KREMEN2, UFSP1, HEATR6, CCL27, EIF1AD, CASP14, HSPB3, TBCCD1, LPO, ALG3, TXNL4B, NEIL2, ZYG11A, MEAK7, FYTTD1, RPF2, TMEM247, SACK1D,
FARSB, GEMIN8, ASL, LRRTM3, FBXL15, SEMA4B, GPR119, GALE, TAF9, COPS4, ZNF668, FXYD4, MX2, INPP5J, MRPL12, TMEM192, ADTRP, LIF, SPOUT1, DLL3, HOMER1, CNIH3, C19orf12, ZNF174, CNPY1,
LRRN1, TNFSF15, PHOX2A, TRHR, PMS2, DDIT4L, FSTL5, DCTD, UCHL3, PPA1, SERGEF, GRSF1, TSACC, H2BC27P, WDR59, KCTD13, SUN5, UGT3A2, LBX1, SLC9A2, SPAG5, FCSK, NOTCH2, ZFP30, ALOX15,
COX5A, HDDC2, PAQR9, SLC37A4, MRPS26, H2AC1, COPS6, FGF21, DYNLT2B, BDH1, SLC30A3, NPHP3, ANKRD13B, RTN4IP1, KSR2, TRMT9B, ATAD3A, OR52M1, CPLX3, ZFP36L2, ASCL3, GFER, MRPL55, CES4A, MRPL16,
MAP2K2, SNRNP25, ASB4, EFNA2, STIL, GABRR2, PRR30, PHGDH, CC2D1A, TOMM40, ADAM11, DNAI1, APEX1, TSSK4, TRIM52, BIRC7, PROSER2, ZNF454, ZNF202, MRPS23, LSM6, ALDH1B1, CCL1, COX5B, ATP6AP2,
PCDHGB3, NDUFAB1, YPEL1, GSDME, COX19, SLC23A3, MYF6, MRTFB, PTCD2, NDUFS4, FAXC, ZNF827, ZNF423, MRPS2, HTR5BP, ZDHHC15, TPRN, PFN4, GFAP, ANKMY2, UBAC1, PIPOX, FRZB, SDR42E1, SERPINB3,
PTCHD1, AP3S2, MSH3, SPATA16, CHCHD3, OVGP1, KLF1, TMCO5A, RNASE1, MPI, ATP5PO, PAQR3, VPS26B, CRTAC1, FBN2, DSG1, FAAP24, MRPL50, C16orf46, FAM217A, KBTBD3, MRPS22, ARPC5L, LGI4, SP7,
TEDC2, FGF13, BORA, ENO1, VTA1, ATP5MJ, ATG16L2, RBM12, TSR2, PDCD2, MAD2L1, GRIK2, HPF1, IL12A, UQCRC1, H1-10, USP5, TFB1M, TRIM54, STRAP, VWA2, PMCH, SSTR3, ABHD1, CNOT1,
TRDMT1, DARS2, WDR83, PAM16, CDC7, ZFHX4, IGSF11, ZSWIM7, CCDC34, PAK3, PPIL1, MYORG, CMSS1, RPS20, KLC2, SVOP, SPICE1, LOC646862, POPDC1, SPIRE1, UPP2, ATP5MK, TWIST1, FZD5, AFG3L2,
MRPL11, ADPRHL1, FOXN1, SLC46A1, RRP8, F2RL3, CCDC149, MRPL18, LYRM9, RAB39A, MAPDA, ATP12A, SYCE2, ERMP1, POC1A, OLA1, NABP2, OR7G2, PXYLP1, CLCNKA, SLC2A13, UQCC4, NINJ2, C5orf52, SYP,
FOXRED1, SLITRK5, RAB24, DNAJC17, VSIG8, DNAJA3, PRND, ZFR2, HSPBAP1, STARD7, FOXC2, REP15, DLGAP3, THYN1, KPNA6, TIMM10B, ATP5F1A, MSI1, MRPL21, SV2B, HSF2, GARS1, GPSM2, SBSN, INHA,
AASDHPPT, PLXNA3, KIF1A, SERPINA5, C2orf76, OLFM2, NAT8B, TRAPPC14, COL26A1, PLEKHA7, EEF1D, SIX2, ALPK2, NDUFB5, PSTK, SLC9C1, ENPP3, FAM110C, SMS, NDUFV2, DRD2, DPM1, METAP1, ZNF239, PRG3,
RMND1, ADAMTSL1, FASTKD4, PSAT1, IQGAP3, GJB1, RANGAP1, POLB, NDUFAF1, SOFU1, IRX6, POLR3E, GLT6D1, CKAP2L, SLC38A1, PCDH10, CMC1, OR2D3, LRRC20, KRT26, OPRK1, NPTX2, CADM3, CARNS1, NRSN2,
FNDC9, MDH2, UBE3C, NAA35, FAHD2A, SLC27A4, COX4I1, CHCHD1, GK, ALKBH8, BABAM1, KLHL31, SLC45A4, KCNJ16, HOXC6, GPT2, CS, SUOX, ANKAR, CCDC106, KRT35, TESMIN, MRPL28, DORIP1, TIMM8A,
PTGES3L, RCOR2, ABRAXAS1, RRN3, GLDN, C8orf82, TENM4, KRTAP7-1, TIMM13, PSMA2, MRPS11, PFKP, PCDHB15, TSR3, CCT7, WDR24, KCNB2, GJA8, TIMP4, FDPS, SYT13, CREBBP, HBS1L, TPBG, PSMD14,
NLGN1, EIF4E, JPH3, DDX41, OR52I2, RABEPK, CXXC5, ART5, LMBRD2, KLF17, ZNF563, YIF1A, RORB, ARSG, MTO1, ARMCX5, CTC1, PAK5, SFXN1, TOMM20, KCNN3, SLITRK3, CRNN, NT5C3A, XRCC6,
ONECUT2, ZNF784, FLJ22184, ARHGAP19, ATP5PB, ZNF560, PCNX2, PCYT1B, SLC7A6, H1-5, FAHD1, TPI1, NDUFB7, MED29, MAGEA7P, RLIG1, DGCR6, MACROD2, COX7B, NDUFA9, UQCC2, EFCAB3, AIMP1, MYOZ1, MTX1,
UFSP2, ADORA2A, MRPL47, SLC25A3, HROB, EEF1E1, CA1, PFDN4, EFHC2, MED18, UNC5D, NOP56, NKX2-8, TPD52L3, TUBGCP2, IMPA2, OR2A25, MAD1L1, TMEM242, CKAP5, MRPL2, ZC3H14, COPS9, NPRL2, HSPA9,
AFG3L1P, CYC1, PTGDR, DNHD1, GBGT1, TIMM10, ZNF787, CELF5, DCPH1, EYA1, NDUFA12, ATP5MC1, GOT1, SLC2A1, TH, SLC35F2, ABCC2, STXBP5L, PAX4, YARS1, FBXL18, UBE2N, ANO4, CATSPERZ, GLA,
DNTT, USP30, BCL11B, UBE2M, DTWD2, PANX1, RRP12, KRTAP3-3, PDK1, STX18, PPP1R17, DHH, COA8, PUDP, NEURL1, NKAIN1, NWD2, KCNC4, TAGLN3, LRR1, VPS53, LCMT1, SERF1A, HECW1, CEP57L1,
DSCAML1, CYP2C8, RBBP7, SEPTIN12, SOX14, KCNIP2, KCNU1, DCTN3, RPL35A, NOB1, ZCWPW2, IL4, PGK1, ADISSP, INTS10, RAG2, MRPL42, PSMB4, CCNE1, EMC8, MIF, MLH1, LONP1, CARTPT, SLC52A1,
CDC34, PSMA5, RIMS2, MAGEA4, SOX8, ELOVL4, SERTAD4, CCDC124, PCGF6, LOC285423, ARTN, TRPV6, TBCC, TADA1, ADAT2, LONRF1, ANGPTL1, UQCC1, ALDH5A1, ECD, SLC39A12, CLUH, TAB1, GRHPR, CAPN9,
CNTROB, RYR1, EFCAB6, TMEM127, TIMM9, PIN1, GSTM4, OR52N1, SIT1, NMRAL1, ATP5MC3, MAP3K4, CNTF, GLI3, TROAP, CYP51A1, AKAP6, MYO5A, C14orf39, WDR75, PRMT2IP, CEP78, RBP3, MKRN3, AGR2,
GATB, CMAS, CRYZ, NOL11, PGLYRP3, TMOD4, GPN1, TRPM3, ACTN3, TAF1D, DNAJC19, MARS2, ROMO1, RHAG, KCNH7, ZFHX2, FAM89A, DHX32, BTNL10P, UQCRFS1, FABP6, B3GALT5, WNK3, GPR34, TMPRSS11D,
MRPS6, SULT2B1, PTPRA, RAB40B, MRPS12, PLCD4, MEGF11, OR2AG2, ALMS1, SLITRK4, PSMD6, AP5S1, LSM11, ZDHHC19, G6PC1, TIMM8B, GRIK5, TDRKH, MRPS21, GRIK4, OASL, NIFK, LYG2, DLX1, MRPL13,
EPGN, FAIM, IL20, LCN6, POP7, MRM1, AARSD1, PROK1, PCDHB7, UTP15, CLMB, DCP2, CNMD, SLC12A9, COMMD6, SCAI, AAGAB, ARSJ, GPR179, CRX, KPNA3, RSPO2, NETO2, SMCO3, ALDOA,
PIWIL1, TTC39C, MRPS10, ZBED5, ECSIT, TP53RK, KLKB1, KCNA6, MCF2, MCM8, KCNAB1, NAV3, HS3ST5, MATN2, NEUROD2, NDUFS2, SLC39A10, COX7A2, ABCG4, RNF152, MAGEB5, ABRA, TUBE1, SLC32A1, CWC27,
HTR1A, BYSL, SOBP, OR1N1, DMRTB1, INTS5, R3HCC1L, PDZK1, PEBP1, ATP5MF, PTPRT, SUDS3, PALS2, ADRM1, MED24, PGAM5, PRMT3, PPM1L, HECTD2, HMGA2, MRPL43, NFU1, XCL1

Gene list: lung
One of the usually paired compound saccular thoracic organs that constitute the basic respiratory organ of air-breathing vertebrates. (BRENDA Tissue and Enzyme Source Ontology, BTO_0000763)
